Organism: Homo sapiens
Source: Probes & Drugs

Targets (4):
- ADORA2A (adenosine A2a receptor): biochemical pActivity 6.21
- ADORA1 (adenosine A1 receptor): biochemical pActivity 6.68
- ADORA3 (adenosine A3 receptor): agonist; biochemical pActivity 6.8
- ADORA2B (adenosine A2b receptor): biochemical pActivity 6.21

Compound: MPC-MECA
